CENPA (centromere protein A)
Homo sapiens, ChEA3, ARCHS4 co-expression library

Content: the 300 genes whose expression follows the factor's most closely across public RNA-seq samples

Co-expressed genes (300):
MTND4P21, TERF1P2, TPX2, CCNA2, KIF2C, AURKA, CCNB1, PLK1, CEP57L1, UBE2C, CDC20, HJURP, HMMR, KIF20A, CDCA8, CDCA2, RACGAP1, ARHGAP11A, CCNB2, KIF4A, TROAP, NCAPG, CDCA3, NCAPH, GTSE1,
SACK1D, PRC1, CEP55, SMC4, SPAG5, UBE2S, AURKB, NUSAP1, KIF11, BUB1B, KIFC1, DEPDC1, DLGAP5, KIF23, SLC9A2, BUB1, HMGB2, MYBL2, NUF2, FNBP1P1, RUMY4, TTK, POFUT2, NDC80, PBK,
RUMY2, NCAPD2, CDCA5, BIRC5, CDK1, TOP2A, CKAP2L, CKS1B, CCNF, RRM2, KNSTRN, SHCBP1, OIP5, MELK, ASPM, UBE2T, CKS2, ANLN, ECT2, FOXM1, NEK2, CKAP2, RUMY1, CDKN3, ZWINT,
PCNA, MAD2L1, INCENP, TACC3, POC1A, RUMY3, SKA3, TYMS, CTSLP2, CDC25C, SAPCD2, CENPF, KIF14, SPDL1, TUBA1B, CKAP5, TMPO, KIF15, HNRNPAB, TICRR, HASPIN, SMC2, CDC25A, STIL, CENPE,
IQGAP3, PIMREG, TRIP13, NCAPG2, FANCI, TUBB4B, CDCA4, LMNB2, PTTG1, CENPN, H2AX, ESPL1, CCT4, RPSA, LMNB1, RAN, HDGF, SGO2, FBXO5, SGO1, KIF22, CSE1L, KPNA2, DSCC1, SSRP1,
KIF18A, PA2G4, CBX3, PKMYT1, CCT5, TEX10, WDR5, CENPO, CENPW, SAE1, KIF20B, CCT6A, ATAD2, DTYMK, ALYREF, NPM3, TK1, RAD51AP1, KPNB1, CHAF1A, PHF19, DPPA3, DHFR, CIP2A, DIAPH3,
EXO1, TFDP1, E2F1, EIF5A, NSD2, YBX1, RANBP1, CCT3, FEN1, PSRC1, RPL7A, XPO1, AHCY, RFC3, ANKRD33B, TCF19, LSM4, RCC1, MIS18A, RPS10, C1QBP, TUBB, DPPA3P2, CCNE1, NDC1,
MRPL12, RPS17, PPIA, PLK4, CENPH, TRIM28, TARDBP, KIF18B, KHDC3L, RAD21, RECQL4, ERH, HMGB3, RCC2, CDC6, RAD54L, PPP1R14B, DEPDC1B, EIF3B, MTFR2, LRRC59, SERBP1, ERCC6L, SNRPA, CDT1,
RPLP0, DDIAS, UHRF1, DARS2, MND1, CLPTM1L, DEK, BCL2L12, SNRPB, DBF4, TIMELESS, DNAJC9, VN1R87P, POLD1, CDC45, RNASEH2A, USP1, ATAD3A, JPT2, DPPA5, SRSF1, TEAD4, E2F8, FOXR1, DTL,
ODC1, PARPBP, PRAMEF19, H2AZ1, ARL6IP1, NCAPD3, VARS1, NEIL3, MCM4, CENPU, CHEK1, CAD, RPL8, G2E3, RPL4, RPS7, PKN3, GINS1, CDKN2C, RPL12, PPM1G, PRAMEF18, BUB3, HNRNPL, HSPD1,
BTF3, DYNC2I2, PRR11, TUBG1, NUP205, RRM1, LRPPRC, TOPBP1, CCT7, PHB2, PAICS, STIP1, HMGN2, KMT5A, BORA, CCT2, SRM, TCP1, NME2, CASP6, HNRNPCL3, RUVBL2, BOD1, HNRNPF, PIF1,
GAS2L3, MAGEA12, MCM10, TRAIP, SKP2, MRPL37, MRGBP, PRAMEF9, MCM7, ARHGAP19, NUCKS1, RAD51, OOSP2, SASS6, IPO7, ENTR1, MAGEA3, MGME1, SOX15, HNRNPUL1, PRPF19, HNRNPD, BOP1, PTGES3, PRAMEF22
